# RARA (retinoic acid receptor alpha)

Organism: Homo sapiens
Source: ChEA3 tissue library, pancreas
Content: genes co-expressed with the factor in samples of this tissue

Co-expressed genes (300):
GRK2, CTDSP1, FKBP8, MAP3K11, CCDC9, MARK2, FZR1, RFX1, EFHD2, ARHGAP27, PML, MED25, BTBD2, RNPEPL1, ZYX, TSC22D4, HDAC7, CSNK1G2, SIPA1, JUP, MIER2, PFKL, PRR12, SHARPIN, OGFR,
TBC1D10B, SF3A2, LGALS9, DGKZ, LZTS2, STXBP2, ABHD17A, CACNB3, REXO1, ZBTB7A, ZGPAT, RAB43, MED15, PACS2, TRIOBP, RGS14, EGLN2, LRCH4, EHBP1L1, CARD10, NR1H2, NAA60, GSDMD, PIGQ, RNF31,
PIP5K1C, CTBP1, EML3, GNAI2, GMIP, SHKBP1, INF2, LIME1, SRC, SH3BP2, BCL3, BCAR1, MYO9B, TNK2, LIPE, EPN1, RHBDF2, MED24, MGLL, RFNG, HGS, CAPN10, POLM, AXIN1, SSH3,
STK11, DMWD, RASSF7, SCRN2, ZNF444, SLC75A1, FES, WDR24, ZNF213, TRIM47, ITGB2, ACBD4, ABTB1, OTUD5, CASKIN2, TRIM8, DHX58, DGKQ, SAMD10, PRKD2, TMUB1, FBRS, MED16, IRF9, OSBPL5,
WBP1, LPCAT4, MAPK3, SBNO2, KIAA0930, PRKCD, TMC6, ERF, BRAT1, NCKAP5L, ZBTB7B, RRAS, RAB40C, SLC2A4RG, PNPLA2, HSF1, IRF7, CIC, FAAP100, DUS1L, CNOT12, TRABD, AGAP3, GIPC1, MVP,
TMPRSS4, DENND3, ARHGEF16, POLRMT, SH2B2, PLXNB2, TEAD3, MNT, SPSB3, SCAF1, ZNF865, SIRT7, FRS3, SIX5, SELPLG, LMF2, TRADD, RGS3, DBNL, DNM2, DTX2, BICRA, PKP3, ALDH3B1, SEPTIN9,
PACS1, SH3BP1, PLEKHH3, RHOT2, TECPR1, NELFA, FASTK, FMNL1, SOX13, MAP2K7, TMEM259, LIMK1, BRF1, ZNF205, ARHGEF1, ARHGDIA, ARFRP1, ZNF282, PCED1A, SFXN3, PGAP6, FCHO1, MICALL2, KMT2B, TMUB2,
CARD11, RNF126, E4F1, CAPN15, NOD1, CACTIN, DENND6B, METRNL, RARG, C1orf159, PLK3, STRN4, PWWP2B, CCDC120, SLC67A1, PRSS22, XAB2, NCOR2, ARAP3, ADAM8, TJP3, LRFN4, INTS11, PPP1R9B, HDAC10,
ANAPC2, SCRIB, RBCK1, TTC7A, TRAF4, FCHSD1, FBXW5, NUMA1, WDR90, TRIM11, MIDN, GALNT6, UBALD1, CSK, PDLIM7, PGAP3, TEPSIN, ZNF276, MAP1S, UCKL1, ZMIZ2, NFKB2, TSC2, FBXL19, SH3GLB2,
POLD4, LRRC14, ANKRD13D, NADK, TMEM198B, ATG2A, DENND4B, AP2A1, PHRF1, SCAMP4, INO80B, CAPN5, SH2D3A, MGRN1, SLC39A13, TRAPPC14, GDPD5, SYNGR2, HSH2D, MTA1, ZNF579, PPP1R12C, CYBC1, SEMA4C, NAPRT,
EVI5L, SLC12A9, UBA7, UNC13D, TCIRG1, SHROOM1, ZNF707, STK25, PHLDB1, ARHGAP45, CYTH1, CDC37, ADAM15, EPS8L2, DCAF15, ARFGAP1, ELL, SLC49A3, PLEKHM1P1, COQ8B, CD74, RAB11B, SH3GL1, MXD4, RTEL1-TNFRSF6B,
NDOR1, ZC3H3, DOCK6, PHLDA3, MAU2, LDB1, ZNF710, TAFAZZIN, TRMT2A, MFNG, FAM3A, MIGA2, FBXO46, MIB2, NPEPL1, SPATA20, ZNF219, CNKSR1, PNKD, PRSS8, RECQL5, RABEP2, PCGF2, ATOSB, SBF1
